Organism: Homo sapiens
Source: Gene Ontology annotations (part 2 of 2)
Aspect: biological process
Further genes annotated only to more specific terms: 865
Evidence codes: IBA biological aspect of ancestor; IC inferred by curator; IDA direct assay; IEA electronic annotation; IGI genetic interaction; IMP mutant phenotype; ISS sequence or structural similarity; NAS non-traceable author statement; TAS traceable author statement

Genes annotated directly, continued:
- GDF6: involved in, IDA PMID:16049014
- SMARCC1: involved in, IDA PMID:11018012; IBA
- MAX: involved in, IDA PMID:8425218; IEA
- ARHGEF11: involved in, IDA PMID:10026210
- TRERF1: involved in, IDA (has input CYP11A1) PMID:11349124
- IRF1 (interferon regulatory factor 1): involved in, IMP PMID:15509808; IMP PMID:17516545; IMP PMID:19851330; IDA PMID:22200613; 1 more
- SNX5: involved in, IMP PMID:25825816
- PRMT2: involved in, IDA PMID:12039952
- RELA: involved in, IDA PMID:17350185; IDA (has input CFLAR) PMID:18073330; IMP PMID:9425125
- HCFC1: involved in, IMP (has input E2F1; has input CDK1; has input CDC6; has input CCNA2) PMID:23629655; NAS PMID:24842875
- RLF: involved in, ISS PMID:8545128
- CITED1: involved in, IDA PMID:9434189; IDA PMID:9707553; IBA; IEA
- BAMBI: involved in, IDA PMID:18838381
- RARA: involved in, IDA PMID:18845237; IMP PMID:19628791; IDA PMID:19850744; IDA PMID:20080953
- KAT8: involved in, IDA PMID:11742995; IDA PMID:11965546; IDA PMID:21217699; NAS PMID:24842875; 2 more
- CHEK2: involved in, IDA PMID:17101782
- SHH: involved in, IDA PMID:10654605; IEA
- HAS3: involved in, IDA (occurs in epithelial cell of proximal tubule; has input HYAL1; has input HYAL2) PMID:16900089
- GDF7: involved in, IDA PMID:16049014
- ZFHX3 (zinc finger homeobox 3): involved in, IDA PMID:20599712; IEA
- SKAP1: involved in, IMP PMID:11909961
- IL6 (interleukin 6): involved in, IDA (has input VTCN1) PMID:16606666; IMP (has input VTCN1) PMID:17875732
- FUBP3: involved in, IDA PMID:8940189
- RUNX3: involved in, IDA PMID:20599712; IEA
- NKX3-1: involved in, IMP (has input AR; has input IGF1R) PMID:18360715; ISS; IEA
- ZXDC: involved in, IMP PMID:16600381; IMP PMID:17493635; IDA PMID:17696781
- GATA4: involved in, IDA PMID:24000169; IEA; ISS
- TEAD1: involved in, IMP PMID:20123905
- PAX6: involved in, IMP PMID:20592023; IDA (has input RFPL1; occurs in epithelial cell) PMID:20725088; IEA
- RAI1: involved in, IDA PMID:22578325
- PRDM16: involved in, IDA PMID:12816872; IDA PMID:25578880; ISS; IEA
- ING2: involved in, IDA PMID:18334480; IBA
- PSRC1: involved in, IEA; ISS PMID:12427559
- CTCF: involved in, IMP PMID:19322193; IDA PMID:9407128
- ATAD2: involved in, IDA PMID:17998543
- YWHAH: involved in, IDA PMID:15790729
- ZFP90: involved in, IMP PMID:21284946; IBA; IEA
- PPP3CB: involved in, NAS (has input IL2) PMID:8978785
- MT3: involved in, IDA (has input UniProtKB:Q00731-2; occurs in endothelial cell; occurs in cerebral cortex) PMID:18295594
- NCOA6: involved in, TAS PMID:12519782
- DMAP1 (DNA methyltransferase 1 associated protein 1): involved in, NAS PMID:27153538
- XRCC6: involved in, IDA PMID:12145306; IMP PMID:18809223
- TAF5: involved in, NAS PMID:18206972
- NFIB: involved in, IDA PMID:30388402; IEA
- NCOA1: acts upstream of or within, IDA PMID:11891224 | involved in, IDA PMID:15367689
- RNF6: involved in, IMP PMID:19345326; IBA
- WNT4: involved in, IDA PMID:16959810; IDA PMID:16981135; IDA PMID:18182450; IEA; 1 more
- BCL10: involved in, IDA PMID:15207693
- PCGF5: involved in, NAS PMID:22325352
- NEK4: involved in, IMP PMID:22851694
- TNNI2: involved in, IDA PMID:18331830
- ELF2: involved in, IDA PMID:14970218; IDA PMID:8756667; IEA
- NR2F2: involved in, IDA PMID:18798693
- YEATS4: involved in, NAS PMID:10913114; NAS PMID:27153538
- CSNK2B: involved in, NAS PMID:22325352
- MAPRE3: involved in, IEA; ISS PMID:17310996
- MBD2: involved in, NAS PMID:19927129
- TAL1 (TAL bHLH transcription factor 1, erythroid differentiation factor): involved in, IDA PMID:20028976
- HOXC13: involved in, IDA (has input UniProtKB:Q6KAS7; has input ZNF521) PMID:27506447; IGI with SPI1 (has input ZNF521) PMID:27506447
- KDM5A: involved in, IDA PMID:11358960; IEA
- TAF6L: involved in, NAS PMID:18206972
- MED4: involved in, IDA PMID:10198638
- NR1H4: acts upstream of or within, IDA PMID:27471003
- KMT2A: involved in, IMP PMID:15960975; IBA; IEA
- ATF4 (activating transcription factor 4): involved in, IMP PMID:11960987; IDA PMID:15775988; IDA PMID:18940792; NAS PMID:9190894; 2 more
- GATAD2B: involved in, NAS PMID:19927129
- RYBP (RING1 and YY1 binding protein): involved in, NAS PMID:22325352; IMP PMID:27060496; IEA
- DLX5: involved in, IDA PMID:19497851; IEA
- GCM1: acts upstream of or within, IDA PMID:27917469
- YAP1: involved in, IMP PMID:20123905; IDA PMID:20368466; IEA
- SOX9: involved in, IDA PMID:10805756; IMP PMID:20651055; IEA
- PICALM: involved in, IDA PMID:11425879
- HNRNPD: involved in, NAS PMID:1433497
- KAT6B: involved in, IDA PMID:10497217; IDA PMID:11965546
- SMARCA4 (SWI/SNF related BAF chromatin remodeling complex subunit ATPase 4): involved in, IMP PMID:8208605
- TFE3 (transcription factor binding to IGHM enhancer 3): involved in, IMP PMID:29146937; IEA; ISS
- SIX1: involved in, IMP PMID:27923061; ISS; IEA
- FOXO3: involved in, IDA PMID:10102273; IDA PMID:15084260
- PCGF3: involved in, NAS PMID:22325352
- HMGA2: involved in, IDA PMID:15225648; IDA PMID:15755872; IDA PMID:17005673; IDA PMID:17324944; 3 more
- NR1H2: involved in, IDA PMID:25661920
- ZBTB48: involved in, IMP PMID:28500257; IEA
- LRP5: involved in, IDA PMID:17955262
- TEAD2: involved in, IMP PMID:20368466; IEA
- YY1 (YY1 transcription factor): involved in, IMP PMID:27641337
- HHEX: involved in, IMP PMID:20028982
- ILF3: involved in, IDA PMID:11739746
- FOXC2: involved in, IDA PMID:16081467; IDA PMID:9169153; IEA
- EGF: involved in, IDA (has input MED1) PMID:16314496
- XPC (XPC complex subunit, DNA damage recognition and repair factor): involved in, IDA PMID:29973595; IDA PMID:31527837
- PPARGC1A (PPARG coactivator 1 alpha): involved in, IDA PMID:16488887
- MED17: involved in, IDA PMID:10198638
- TRIM44: involved in, IDA (part of defense response to virus; has input IFNB1) PMID:23460740
- CD38: involved in, IMP PMID:17875758
- MAP3K5: involved in, IDA PMID:11096076
- MAP2K7: involved in, IMP PMID:28111074
- FZD7: involved in, IDA PMID:18215320; IMP PMID:19773752
- SOST: involved in, IMP PMID:17696759
- EOMES: involved in, IEA; ISS
- SFR1: involved in, IDA PMID:23874500; IBA
- RHOG: acts upstream of or within, IDA PMID:12545154
- HNF4A: involved in, IDA PMID:16488887; IEA
- GATA1: involved in, IDA PMID:24245781; IEA
- MED12: involved in, IDA PMID:10198638
- WNT11: involved in, IMP PMID:19847889
- SMARCA2: involved in, IDA PMID:17984088; IMP PMID:8208605
- IKBKB: acts upstream of or within, IDA PMID:15790681 | involved in, NAS PMID:9346484; NAS PMID:9346485; NAS PMID:9813230
- MYCN (MYCN proto-oncogene, bHLH transcription factor): involved in, IMP PMID:24391509; IEA
- MECOM: involved in, IDA PMID:11568182; IDA PMID:19767769; IEA
- DYRK1B: involved in, IDA PMID:11980910; IBA
- TGFB1: involved in, IDA PMID:14517293; IDA PMID:15334054; IDA PMID:9389648; ISS
- FOXF2: involved in, IDA PMID:8626802
- PCBD2: involved in, IDA PMID:11980910
- GTF2H1: involved in, IDA PMID:15625236
- DNAJC2 (DnaJ heat shock protein family (Hsp40) member C2): involved in, IDA PMID:21179169
- ATF5 (activating transcription factor 5): involved in, IDA PMID:21212266; IDA PMID:25512613; ISS
- RFX3: involved in, IDA PMID:20148032; IEA
- TBX5 (T-box transcription factor 5): involved in, IDA PMID:11431700; IDA PMID:12499378; IDA PMID:12845333; IDA PMID:16332960; 2 more
- CRAMP1: involved in, IDA PMID:40516528; IDA PMID:40516529
- MAP3K12: involved in, IMP PMID:28111074
- HIF1A: involved in, IMP (has input NKX3-1) PMID:21056661; IDA PMID:25043030; IDA PMID:9887100
- NIBAN2: involved in, IDA (has input GDF15) PMID:17569660; IDA PMID:20032057; IDA PMID:20179190
- TADA3: involved in, NAS PMID:18206972; IDA PMID:20413580
- ILF2: involved in, IDA PMID:11739746; IBA
- MEAF6 (MYST/Esa1 associated factor 6): involved in, NAS PMID:27153538
- TBX21: involved in, IDA PMID:19805038; IEA
- AR: involved in, IDA PMID:11477070
- KAT6A (lysine acetyltransferase 6A): involved in, IDA PMID:11742995; IDA PMID:11965546; IDA PMID:18794358
- EDF1 (endothelial differentiation related factor 1): involved in, TAS PMID:8164657
- ESR1: involved in, IDA PMID:20074560
- PSMC5: involved in, NAS PMID:7870181
- IRF7: involved in, IMP PMID:12374802; IEA
- KDM3A: involved in, IMP PMID:16603237
- ERBB4: involved in, IMP PMID:15534001; IEA
- HMGB2: involved in, IDA PMID:19965638
- TFPT: involved in, IMP PMID:27641337
- CLOCK: involved in, IDA PMID:10864977; IDA PMID:23229515; IDA PMID:23785138; ISS; 1 more
- CREB5: involved in, IDA PMID:8378084
- WAC: involved in, IMP PMID:21329877
- NKX2-1: involved in, IDA PMID:14960358; IMP PMID:19176457; ISS; IEA
- ING3: involved in, NAS PMID:27153538
- NPAT: involved in, IDA PMID:18850719
- MORF4L2: involved in, NAS PMID:27153538
- SMARCC2: involved in, IDA PMID:11018012; IBA
- RSF1 (remodeling and spacing factor 1): involved in, IDA PMID:11788598
- KLF6: involved in, TAS PMID:9083102; TAS PMID:9689109
- BICRA: involved in, IMP (has input PIM2; has input CCND1; has input DCPS) PMID:21555454; IBA
- KAT5: involved in, IDA PMID:14966270; NAS PMID:27153538
- DTX3L: involved in, IGI with STAT1, PARP9 (happens during cellular response to interferon-beta; happens during cellular response to type II interferon) PMID:26479788
- TAF6: involved in, NAS PMID:18206972
- RUNX2: involved in, IDA PMID:11965546
- MSTN: involved in, IDA PMID:14517293
- MEF2C: involved in, IDA PMID:11744164; IDA PMID:17696759
- ALX1: involved in, IMP PMID:23288509; IDA PMID:9753625
- CDK5RAP2: involved in, IDA PMID:19282672
- ACVR1 (activin A receptor type 1): involved in, IDA PMID:8242742
- TFAP4 (transcription factor AP-4): involved in, IMP PMID:12663744
- CAPN3 (calpain 3): involved in, IMP (has input CFLAR; has input BCL2; has input BCL2L1) PMID:18073330; IEA
- MBD3: involved in, NAS PMID:19927129
- RET: involved in, IEA; ISS PMID:17047028
- CXXC1 (CXXC finger protein 1): involved in, IDA PMID:10688657; IBA
- RING1 (ring finger protein 1): involved in, NAS PMID:22325352
- SF3B5: involved in, NAS PMID:18206972
- SUPT20H: involved in, NAS PMID:18206972
- ZXDA (zinc finger X-linked duplicated A): involved in, IMP PMID:17493635
- MYB: involved in, IMP PMID:20531406; NAS PMID:2189102
- UCHL5: involved in, IMP PMID:27641337
- SP3: involved in, IDA PMID:12771217; NAS PMID:9278495
- MSL3: involved in, IDA PMID:20657587; IEA
- MTA2: involved in, NAS PMID:19927129
- MED1: involved in, IDA PMID:10198638; IDA (has input THRA) PMID:16314496
- TAF4: involved in, NAS PMID:18206972
- CASZ1: involved in, IDA PMID:27693370
- TAF10: involved in, NAS PMID:18206972
- AGT: involved in, IDA PMID:15153556; IDA PMID:18607644; IDA (has input CCN2; occurs in cardiac muscle cell; occurs in neonate stage) PMID:24296617
- TRIM16: involved in, IDA PMID:16636064; IDA PMID:19147277
- BMP7: involved in, IDA PMID:14517293; IDA (has input HAS2) PMID:15100360; IDA PMID:16049014; IMP PMID:27923061; 1 more
- MDFIC: involved in, IDA PMID:12944466
- SRY: involved in, IDA PMID:21412441
- MLLT3: involved in, IDA PMID:25417107; IDA PMID:27105114; IDA PMID:31776511; IBA
- MLLT11: involved in, IDA (has input BAD) PMID:18852119; IBA
- PSMD9 (proteasome 26S subunit, non-ATPase 9): involved in, ISS PMID:10567574; ISS PMID:16293776
- NAT14: involved in, NAS PMID:10873651
- BLOC1S2: involved in, IDA PMID:18329849
- ATOH8: involved in, IDA PMID:24236640
- CAMK4: involved in, IDA PMID:8855261

Genes annotated directly: involved in, IEA (189):
AATF, ABT1, ACSS2, ACTL6B, ACTN1, ACTN2, AGTR2, AIP, ANKRD1, ARGLU1, ARID5B, ARL2BP, ATN1, BIRC2, BRD7, BRDT, BUD31, CAND1, CBFB, CCAR1, CCDC124, CD274, CDCA4, CDX2, CHURC1,
CIDEA, CNOT6, CNOT9, CPAP, CTBP1, DAXX, DAZAP2, DLX6-AS1, DOT1L, DTX1, E2F5, ESRRG, FEV, FEZF1, FEZF2, FGF10, FGF23, FGF7, FOSL2, FOXI1, FOXJ1, FUS, GATA2, GATA5, GPBP1,
GPBP1L1, GREM1, GRHL2, GTF2A1L, HCFC2, HES1, HMBOX1, HNF4G, HSF5, ING4, INSR, IRF3, JADE1, JAK2, JMY, KDM7A, KLF7, LHX5, MAGED1, MAK, MDK, MGA, MID2, MMS19, MSL2,
MTDH, MYCBP, NCOA4, NFIA, NFIC, NFIX, NFKBIB, NR3C1, NR4A3, NR5A1, NUP98, NUPR1, PAGE4, PBXIP1, PCBD1, PDLIM1, PDX1, PER2, PHF2, PIAS1, PIM1, PKN1, PMF1, PML, POU1F1,
POU2AF2, POU2AF3, PQBP1, PRKCB, PSMC3IP, PTCH1, PTCHD1, PTF1A, PUS1, PYGO1, PYGO2, QKI, RAP2C, RBCK1, RBPMS, RERE, RFC1, RFX7, RIPK3, RRP1, RWDD1, SERTAD1, SERTAD2, SLC30A9, SMARCD1,
SMARCD2, SMARCE1, SMO, SOX11, SPI1, SRA1, SREBF1, SRF, SSBP3, TACC1, TADA2A, TBR1, TBX10, TBX15, TBX18, TBX19, TBX2, TBX20, TBX22, TBX3, TBX4, TBX6, TBXT, TCF12, TDRD3,
TEAD4, TLE3, TRIM13, TRIM14, TRIM15, TRIM21, TRIM22, TRIM24, TRIM25, TRIM27, TRIM31, TRIM32, TRIM37, TRIM38, TRIM5, TRIM52, TRIM62, TRIM8, TRIP11, TSC22D1, UBE2L3, UBE3A, USP21, VEZF1, VGLL1,
VGLL2, WDR77, WWC1, ZBTB17, ZBTB49, ZFPM2, ZNF304, ZNF341, ZNF410, ZNF416, ZNF611, ZNF833P, ZSCAN21, ZXDB

Genes annotated directly: involved in, ISS; IEA (36):
PHIP, NEUROD1, SOX8, ZNF516, ZNF496, BTRC, CNBP, NR1D1, LHX3, ZNF541, LHX1, RGMB, SCX, INPP5K, POU3F1, HES5, SOX10, NR1D2, NOS1, PLCB1, LHX2, EGR2, PIM2, RORB, MAFB,
IRF6, NFIL3, AHR, ZIC3, NEUROG3, MESP1, ARNT2, ZIC1, CREB1, GLIS2, HOXA11

Genes annotated directly: involved in, ISS (26):
FBXW11, ESRRB, ZP3, SETD3, NPAS3, SS18L1, CAND2, OTX2, TRIM28, NFYA, OSR2, ZIC2, HDAC4, NAA16, SOX17, RNF4, RORC, WNT3A, CREBL2, FOXL2, GLI3, SIX4, SOX18, PHF5A, PITX3,
HNRNPAB

Genes annotated directly: involved in, IBA (15):
- ARID1B (AT-rich interaction domain 1B)
- BICRAL (BICRA like chromatin remodeling complex associated protein)
- CITED4 (Cbp/p300 interacting transactivator with ED-rich tail 4)
- DYRK1A (dual specificity tyrosine phosphorylation regulated kinase 1A)
- ING1 (inhibitor of growth family member 1)
- KMT2B (lysine methyltransferase 2B)
- LBHD1 (LBH domain containing 1)
- MLLT1 (MLLT1 super elongation complex subunit)
- MSANTD1 (Myb/SANT DNA binding domain containing 1)
- MYRFL (myelin regulatory factor like)
- RPS6KA1 (ribosomal protein S6 kinase A1)
- SERTAD3 (SERTA domain containing 3)
- SETD7 (SET domain containing 7, histone lysine methyltransferase)
- WBP2 (WW domain binding protein 2)
- WBP2NL (WBP2 N-terminal like)

Shown not to apply (1):
- WT1 : involved in, IDA PMID:9815658

Complexes and other annotated entities (49):
- Non-canonical polycomb repressive complex 1.5, RING2-YAF2-CKIIA1 variant: involved in, NAS PMID:22325352
- Non-canonical polycomb repressive complex 1.3, RING1-YAF2-CKIIA1 variant: involved in, NAS PMID:22325352
- PREDICTED lncRNA (TCONS_00245396): involved in, IEA
- SAGA complex, KAT2A variant: involved in, NAS PMID:18206972
- CLOCK-BMAL2 transcription complex: involved in, IDA PMID:10864977
- sRNA (ENSG00000274409.1): involved in, IEA
- CLOCK-BMAL1 transcription complex: involved in, IDA PMID:23229515
- Non-canonical polycomb repressive complex 1.3, RING2-RYBP-CKIIA1-A2 variant: involved in, NAS PMID:22325352
- Non-canonical polycomb repressive complex 1.5, RING2-YAF2-CKIIA2 variant: involved in, NAS PMID:22325352
- HSALNT0342167: involved in, IEA
- SAGA complex, KAT2B variant: involved in, NAS PMID:18206972
- Non-canonical polycomb repressive complex 1.5, RING2-RYBP-CKIIA1-A2 variant: involved in, NAS PMID:22325352
- PREDICTED lncRNA (TCONS_00245393): involved in, IEA
- DLX6 antisense RNA 1: involved in, IEA
- non-coding RNA: involved in, IEA
- CSL-NOTCH1-MAML transcriptional activation complex: involved in, IDA PMID:32601208
- Non-canonical polycomb repressive complex 1.3, RING1-RYBP-CKIIA1-A2 variant: involved in, NAS PMID:22325352
- HSALNT0342163: involved in, IEA
- MBD3/NuRD nucleosome remodeling and deacetylase complex: involved in, NAS PMID:19927129
- Non-canonical polycomb repressive complex 1.3, RING2-RYBP-CKIIA2 variant: involved in, NAS PMID:22325352
- Non-canonical polycomb repressive complex 1.3, RING2-YAF2-CKIIA1 variant: involved in, NAS PMID:22325352
- NuA4 histone acetyltransferase complex: involved in, NAS PMID:27153538
- Non-canonical polycomb repressive complex 1.5, RING2-RYBP-CKIIA2 variant: involved in, NAS PMID:22325352
- Non-canonical polycomb repressive complex 1.5, RING2-YAF2-CKIIA1-A2 variant: involved in, NAS PMID:22325352
- Non-canonical polycomb repressive complex 1.3, RING1-RYBP-CKIIA2 variant: involved in, NAS PMID:22325352
- HSALNT0125966: involved in, IEA
- MYC-MAX transcriptional activator complex: involved in, IDA PMID:8425218
- Non-canonical polycomb repressive complex 1.5, RING1-YAF2-CKIIA1-A2 variant: involved in, NAS PMID:22325352
- sRNA (ENSG00000277124.1): involved in, IEA
- ATOH7 (atonal bHLH transcription factor 7)
- MBD2/NuRD nucleosome remodeling and deacetylase complex: involved in, NAS PMID:19927129
- Non-canonical polycomb repressive complex 1.3, RING2-YAF2-CKIIA1-A2 variant: involved in, NAS PMID:22325352
- HSALNT0342172: involved in, IEA
- Non-canonical polycomb repressive complex 1.3, RING2-YAF2-CKIIA2 variant: involved in, NAS PMID:22325352
- Non-canonical polycomb repressive complex 1.3, RING1-YAF2-CKIIA2 variant: involved in, NAS PMID:22325352
- Non-canonical polycomb repressive complex 1.5, RING1-RYBP-CKIIA1 variant: involved in, NAS PMID:22325352
- NSL histone acetyltransferase complex: involved in, NAS PMID:24842875
- Non-canonical polycomb repressive complex 1.3, RING1-YAF2-CKIIA1-A2 variant: involved in, NAS PMID:22325352
- Non-canonical polycomb repressive complex 1.5, RING1-YAF2-CKIIA2 variant: involved in, NAS PMID:22325352
- Non-canonical polycomb repressive complex 1.3, RING2-RYBP-CKIIA1 variant: involved in, NAS PMID:22325352
- HSALNT0125965: involved in, IEA
- Non-canonical polycomb repressive complex 1.3, RING1-RYBP-CKIIA1 variant: involved in, NAS PMID:22325352
- Non-canonical polycomb repressive complex 1.5, RING1-RYBP-CKIIA2 variant: involved in, NAS PMID:22325352
- Non-canonical polycomb repressive complex 1.5, RING1-RYBP-CKIIA1-A2 variant: involved in, NAS PMID:22325352
- HSALNT0125968: involved in, IEA
- Non-canonical polycomb repressive complex 1.5, RING1-YAF2-CKIIA1 variant: involved in, NAS PMID:22325352
- INO80 chromatin remodeling complex: involved in, IMP PMID:27641337
- TFTC histone acetylation complex: involved in, NAS PMID:18206972
- Non-canonical polycomb repressive complex 1.5, RING2-RYBP-CKIIA1 variant: involved in, NAS PMID:22325352

GO term: positive regulation of DNA-templated transcription
Any process that activates or increases the frequency, rate or extent of cellular DNA-templated transcription.
Identifier: GO:0045893
Synonyms: positive regulation of cellular transcription, DNA-dependent; positive regulation of transcription, DNA-dependent; positive regulation of transcription, DNA-templated; up regulation of transcription, DNA-dependent; up-regulation of transcription, DNA-dependent; upregulation of transcription, DNA-dependent
Parent terms: is a regulation of DNA-templated transcription; is a positive regulation of RNA biosynthetic process
Regulates: positively regulates DNA-templated transcription
Child terms with annotated genes: positive regulation of DNA-templated transcription, elongation (62); positive regulation of transcription by RNA polymerase I (36); positive regulation of transcription by RNA polymerase II (1161); positive regulation of transcription by RNA polymerase III (20); carbon catabolite activation of transcription (2); positive regulation of termination of DNA-templated transcription (5); positive regulation of piRNA transcription (1); positive regulation of miRNA transcription (56); positive regulation of mitochondrial transcription (2); positive regulation of DNA-templated transcription initiation (70)
